# G protein-coupled receptor activity involved in regulation of postsynaptic membrane potential

Organism: Caenorhabditis elegans
Source: Gene Ontology annotations
Aspect: molecular function
Evidence codes: IBA biological aspect of ancestor

A G protein-coupled receptor activity occurring in the postsynaptic membrane that is part of a GPCR signaling pathway that positively regulates ion channel activity in the postsynaptic membrane.

Genes annotated directly (2):
- F35H10.10 (G-protein coupled receptors family 3 profile domain-containing protein): enables, IBA
- mgl-2 (G-protein coupled receptors family 3 profile domain-containing protein): enables, IBA

Identifier: GO:0099530
Synonyms: G-protein coupled receptor activity involved in regulation of postsynaptic membrane potential
Parent terms: is a G protein-coupled receptor activity
